Disease: autosomal dominant intellectual developmental disorder 44
Species: Rattus norvegicus
Database: Rat Genome Database disease ontology annotations
Description: An autosomal dominant intellectual developmental disorder that has material basis in an autosomal dominant mutation of the TRIO gene on chromosome 5p15.2.
Identifier: DOID:0070074
Synonyms: autosomal dominant intellectual developmental disorder 44 with microcephaly; autosomal dominant mental retardation 44; autosomal dominant non-syndromic intellectual disability 44; Mercer-Ba syndrome; MICROGNATHIA-RECURRENT INFECTIONS-BEHAVIORAL ABNORMALITIES-MILD INTELLECTUAL DISABILITY SYNDROME; MRD44
Parent terms: is a autosomal dominant intellectual developmental disorder
Evidence codes: ISO sequence orthology

Genes annotated directly (1):
- Trio (trio Rho guanine nucleotide exchange factor): ISO from OMIM; ISO from ClinVar PMID:12551902; ISO from ClinVar PMID:22495306
